Organism: Homo sapiens
Source: Human Phenotype Ontology gene annotations

Genes with this phenotype in their diseases (2):
- GPX4 (glutathione peroxidase 4): Spondylometaphyseal dysplasia, Sedaghatian type (ORPHA:93317, very frequent)
- LBR (lamin B receptor): Greenberg dysplasia (OMIM:215140)

Genes in whose patients this phenotype was looked for and not seen (1):
- WNT3 (Wnt family member 3): tetraamelia syndrome 1 (OMIM:273395, 0/3)

Further genes annotated to more specific terms (187):
INPPL1 GNPTAB ANXA11 DSTYK FGFR1 BAG3 VAC14 COL6A3 EXT2 RPL35 POGLUT1 RPL31 RPL15 RPL35A EXT1 LEMD3 SLC35D1 LGI4 TGFB3 SGCD OPA1 RIPK4 CSGALNACT1 PAX3 VCP
RPL9 SMCHD1 RPL18 SEPTIN9 RPS17 DNMT3B SGCB LMNA FLNA SYNE1 TRPV4 COL12A1 PYROXD1 GSC KCNJ2 POLG TBX3 DUX4 RTL1 C19orf12 RPS28 NEB ACTA1 EFNB1 SMPX
SCN4A SPEG PLIN4 SOX9 GATA1 TPM3 EBF3 TMCO1 GMPPB TNPO3 HMGCS1 TUBA4A RPL26 ANO5 TWNK PTCH1 FHL1 RPS19 BIN1 TRIP11 SYNE2 WBP11 HSPG2 ADA2 PPIB
CRPPA VWA1 LMX1B GDF6 SOST ALG2 COL6A2 RUNX2 PUS1 GNE EMILIN1 RPS27 RFC4 ORC1 MEOX1 SPTLC1 PAX1 BRAF FLNB TBX15 DYM MYH7 JPH1 TNNT1 SGCA
SGCG COLQ SPRED2 CUL7 MYPN GDF3 GYG1 COL6A1 DYSF FGFR3 POMT2 TOP3A HSPB8 PSMB8 KBTBD13 COL11A1 NEFL COL13A1 PRR12 MYH2 RPS20 RSPO2 TK2 TRPS1 COL2A1
POR DPAGT1 ATP6V0A2 CDH2 GFPT1 FIG4 GDF11 KLHL41 ACTB RRM1 CCDC8 COL11A2 MYBPC1 RAF1 ASH1L RPS26 BICD2 CAPN3 DLK1 RPS15A SQSTM1 RYR1 RPL8 TTN TSR2
ADA PTPN11 FGFR2 FBN1 DNM1L TMEM43 DUX4L1 OBSL1 FLNC SCARF2 RPS10 WDR35 LAMB2 RPS7 RPL27 NPR2 ALG14 MEG3 SF3B4 FRG1 NSDHL RPS24 RPL5 PCNT TRIO
RYR3 RPS29 EYA1 LRIF1 HEATR3 EMD MAP3K7 TPM2 RPL11 TBX5 TBX2 FILIP1

Phenotype: Abnormal scapula morphology
Any abnormality of the scapula, also known as the shoulder blade.
Identifier: HP:0000782
Synonyms: Abnormality of the shoulder blade
Parent terms: is a Abnormal thorax morphology
Child terms with annotated genes: Sprengel anomaly (53); Scapular exostoses (2); Sclerotic scapulae (2); Scapular winging (110); Scapulohumeral synostosis (1); Thickening of the lateral border of the scapula (1); Aplasia/Hypoplasia of the scapulae (31); Abnormality of the glenoid fossa (8); Horizontal inferior border of scapula (3)
